Organism: Drosophila melanogaster
Source: FlyEnrichr library GO Biological Process 2018
Set type: genes annotated to a Gene Ontology biological process

Genes (30):
- Pc (Polycomb)
- CycB (Cyclin B)
- ph-p (polyhomeotic proximal)
- shi (shibire)
- MCPH1 (Microcephalin)
- 14-3-3zeta (14-3-3zeta)
- Fmr1 (Fragile X messenger ribonucleoprotein 1)
- Tlk (Tousled-like kinase)
- Cks30A (Cyclin-dependent kinase subunit 30A)
- HP1e (Heterochromatin Protein 1e)
- Sumo (Small ubiquitin like modifier)
- Asx (Additional sex combs)
- CycB3 (Cyclin B3)
- Sas-4 (Spindle assembly abnormal 4)
- Ctf4 (Chromosome transmission fidelity 4)
- dia (diaphanous)
- luna (luna)
- SAK (Sak kinase)
- toc (toucan)
- E(z) (Enhancer of zeste)
- Psc (Posterior sex combs)
- neb (nebbish)
- ph-d (polyhomeotic distal)
- borr (borealin-related)
- Trl (Trithorax-like)
- Dcr-1 (Dicer-1)
- Pu (Punch)
- larp (La related protein)
- CycA (Cyclin A)
- CycJ (Cyclin J)

Gene list: mitotic cell cycle, embryonic (GO:0045448)
